Organism: Xenopus laevis
Source: Gene Ontology annotations
Aspect: molecular function
Evidence codes: IEA electronic annotation

Genes annotated directly (1):
- fig4.L (FIG4 phosphoinositide 5-phosphatase L homeolog): enables, IEA

GO term: phosphatidylinositol-3,5-bisphosphate 5-phosphatase activity
Catalysis of the reaction: a 1,2-diacyl-sn-glycero-3-phospho-(1D-myo-inositol-3,5-bisphosphate) + H2O = a 1,2-diacyl-sn-glycero-3-phospho-(1D-myo-inositol-3-phosphate) + phosphate.
Identifier: GO:0043813
Synonyms: phosphatidylinositol 3,5-bisphosphate 5-phosphatase activity
Parent terms: is a phosphatidylinositol phosphate 5-phosphatase activity; is a phosphatidylinositol-3,5-bisphosphate phosphatase activity
